resistance to chemicals: decreased (sorbic acid)
Nakaseomyces glabratus CBS 138, Candida Genome Database phenotype annotations

Parent terms: is a resistance to chemicals: decreased

Genes whose perturbation gives this phenotype (1):
- HOG1 (mitogen-activated protein kinase HOG1): null, haploid, classical genetics PMID:30112857
